Organism: Homo sapiens
Source: GenCC gene-disease validity submissions

Genes (1):
- TUBB2A (tubulin beta 2A class IIa): definitive (autosomal dominant, Illumina) PMID:20191564 PMID:24194600; strong (autosomal dominant, Labcorp Genetics (formerly Invitae)) PMID:24702957 PMID:26325558; definitive (autosomal dominant, G2P) PMID:24702957; strong (autosomal dominant, PanelApp Australia) PMID:29547997 PMID:32203252

Disease: complex cortical dysplasia with other brain malformations 5
Identifier: MONDO:0014337
